spondyloarthritis
Homo sapiens, Harmonizome dataset GeneRIF Biological Term Annotations

Set type: biological term
Association: gene-biological term associations from literature-supported statements describing functions of genes
Measurement: association by literature curation

Genes (20):
- ACAN (aggrecan)
- CHI3L1 (chitinase 3 like 1)
- ERAP1 (endoplasmic reticulum aminopeptidase 1)
- HLA-B (major histocompatibility complex, class I, B)
- IL17A (interleukin 17A)
- IL1A (interleukin 1 alpha)
- IL1B (interleukin 1 beta)
- IL1RN (interleukin 1 receptor antagonist)
- IL21 (interleukin 21)
- IL23A (interleukin 23 subunit alpha)
- IL23R (interleukin 23 receptor)
- IL38 (interleukin 38)
- IL6 (interleukin 6)
- ITGAM (integrin subunit alpha M)
- ITGB2 (integrin subunit beta 2)
- MMP3 (matrix metallopeptidase 3)
- NGFR (nerve growth factor receptor)
- TNF (tumor necrosis factor)
- TNFSF15 (TNF superfamily member 15)
- VEGFA (vascular endothelial growth factor A)
